# SOX3 (SRY-box transcription factor 3)

Organism: Homo sapiens
Source: ChEA3 tissue library, urinary
Content: genes co-expressed with the factor in samples of this tissue

Co-expressed genes (300):
ANOS1, CACNG7, SLC7A3, FAM131B, SEPHS1, CPNE9, VRTN, POU5F1, USP44, UCMA, ZSCAN10, SALL2, NANOGP8, GUCA1A, AP1S2, PHC1, TRIM71, AASS, RP11-277E18.2, DPPA5, DNMT3B, HSP90AB1, ADD2, CNMD, SOX2,
CRIPTO, CCDC63, CYP2A13, GRPR, HCN4, L1TD1, GABRA5, STK26, C13orf42, NR6A1, POLR3G, LIN28A, NLGN4X, TERF1, OPTC, RP11-640N20.6, FGFBP3, HES3, C1orf94, RND2, ZFP42, NKAIN1, PMEL, SYNDIG1L, CRABP1,
DPPA4, GPC4, RIT2, C19orf84, GABRB3, RP5-1155K23.4, TUNAR, RP11-359E7.3, RPL39L, HAPLN4, FOXH1, CFAP95, CENPVL1, RP11-141O19.1, CRYBA4, FEZF1, CAMKV, PLA2G3, IGSF1, LRAT, LHFPL1, CRYGEP, GET1P1, RMI2, LRRK1,
TMEM121B, CCNG1, CTD-2537I9.19, PTPRZ1, GH2, FOXA3, CCKBR, CENPH, GPR176, CTD-2561J22.3, GRID2, OTX2, LRRN1, SYT6, HLA-DPA3, TMEM151B, GYG2, HNRNPA1, TMEM132B, TRBV26OR9-2, C5orf47, GLS2, VN1R46P, NELL2, PSIP1,
PABPC1L2B, CHGA, BNIP3P9, GPR139, RP11-364B14.3, NAP1L3, CTPS2, PPM1J, TAFA4, GPR19, SLC27A6, PDZD4, ACAT2, APELA, MSH2, PMAIP1, GNAL, ZDHHC22, RP11-114H24.2, RP11-554D14.2, UGP2, MTA3, FKBP1B, RIMS3, RP11-350D17.3,
SLC2A3, NLN, VASH2, CDCA7L, PROKR1, GPM6B, GLT1D1, BUB1B, OR52A1, SINHCAF, RP11-168P6.2, PCYT1B, MEGF10, LRRC37A12P, CUZD1, IGF2BP3, PKIB, TUBB2B, GARIN1B, MSANTD3-TMEFF1, CYP2S1, PHC1P1, ECEL1P2, RBPMS2, M1AP,
SEPTIN3, RP11-320A16.1, MSX2P1, CIB2, HSPE1-MOB4, RP11-547M24.1, KIF5C, HAUS1, DLGAP5, RP11-486M3.3, CYP26A1, KRTAP13-4, PPP1CC, ARHGAP19, DPPA3, HHLA1, PTPN5, LRIG1, RLN2, USP9X, CRYGB, ZIC2, KIF5A, ZIC3, SLC16A1,
UNC5D, AGPAT5, EIF4E1B, AKAP14, RHBDL3, DAZL, HTR3A, ACTN3, PRDM14, EIF2AK4, TUBB, DHX33, RNASEH1P1, GFY, MED14, OR7E5P, IGFBPL1, INPP5F, HTR1A, DEPDC1B, CCNB2, NKX1-2, RHOXF1P2, ABHD12B, RAB39B,
CCNJ, WDHD1, SET, RPRM, PLAAT5, RCC2, TESMIN, IGSF21, RP11-240B13.2, DPPA2, PAICSP7, OR52N2, PDYN, WSCD1, OLFM2, ATP1A2, MOB4, TRIM36, IGLON5, CEBPZ, CATSPER4, HMG20A, CCDC92B, UNG, AC072052.7,
SIRT1, ARID3B, TEX13B, NUDT10, PPIL1, ECEL1P1, PDK3, B4GALT6, PIMREG, PLEKHA8, DPYSL3, FAM209B, VRK1, HAPLN3, CDC25C, LIG3, CCNB1IP1, GTF2E1, KPNA2, BEND4, RP11-478C6.5, RLN3, SPATA31A6, DESI2, CCDC172,
SH2D7, SV2A, FOXI3, KLHL23, JPH4, DHFRP1, LTA4H, EQTN, AZGP1P2, UBE2G1, COPG2, PREP, FDFT1, MFGE8, VAT1L, DNA2, ZNF649, WIPF3, ANO10, NANOGP2, CDX4, CALN1, ZBTB39, ORC3, TENT5B,
SPAG5, ZWILCH, TIMELESS, XPO7, LSM14A, CHEK2, CHRNA9, MAD2L2, SCGB3A2, AEN, B3GNT7, FNDC7, VANGL2, RBBP7, USP28, GFPT2, LCK, CTD-2207O23.12, SNCB, FAM169A, MSH6, FIG4, SLC10A4, CLDN6, PPM1E
